Transcription factor: ZNF777 (zinc finger protein 777)
Species: Homo sapiens
Database: ChEA3 tissue library, skin
Content: genes co-expressed with the factor in samples of this tissue

Co-expressed genes (300):
CDK16, SCAF1, HSF1, GSK3A, GNB2, NELFB, ZNF653, STRN4, ZBTB45, FKBP8, KLF16, SGTA, ZNF205, YKT6, ARHGDIA, ZNF598, ZNF787, SZRD1, RALY, RAB35, WIZ, HOMER3, NSMF, MAP7D1, TMUB1,
REXO1, SENP3, MGAT4B, FZR1, NFKBIL1, ZNF865, TMEM184B, RAB5C, KLC2, ATXN7L3, DOHH, KCTD17, DLST, TLE5, SF3A2, TRAF7, PPDPF, CIZ1, MAF1, CALM3, CHTF8, MAP2K2, EVI5L, IRAK1, LRRC73,
AKT1S1, CDC34, PPP6R1, ATAD3A, RBM42, ERF, RABL6, UBE2J2, CTDNEP1, RAB1B, U2AF2, CDC42EP1, DVL1, TSSK6, ZMYND19, B4GALT2, ELK1, FPGS, PPP1R14B, TMEM250, BTBD2, SCYL1, DDX54, CSNK1G2, RIC8A,
TRABD, CLPTM1L, STUB1, MAPKAPK2, UPF1, INO80E, DAPK3, RNF126, TPD52L2, ZC3H3, UBALD1, BAG6, KHSRP, LONP1, PRKCSH, PDAP1, HIRA, RNF40, PLXNB2, PFN1, NCLN, ZNF282, EPN1, RELA, SLX9,
CDC37, RPS6KA4, CNOT3, SLC52A2, TFE3, AP2A1, SRC, DGKZ, CHMP1A, MBD3, ATF4, SLC75A1, SMARCB1, VPS37C, GRINA, UBE2M, OTUD5, GNB1, APH1A, STARD3, GFER, IMPDH1, TSR3, GTF2H4, CARM1,
COPE, TMEM259, PES1, AKT1, FLII, CHMP4B, WDR5, EMD, SLC2A4RG, CAPN1, PPP4C, RP11-343C2.11, RNF187, MTA1, FBRS, GIPC1, TMED9, CCDC106, BCL2L1, KCTD5, CHPF, CORO1B, HDGF, ATP13A2, PTBP1,
MOGS, MLF2, GDI1, SBF1, ADAT3, MID1IP1, SORBS3, TSPAN17, FSCN1, ZNF837, STK11, TMEM129, GTPBP6, GNL1, MRPL12, GNA11, RAB11B, PTPA, HNRNPUL2-BSCL2, SDF4, ZFAND3, MED25, SART1, MAZ, PRPF19,
MTA2, ATXN2L, PPP5C, PIK3R2, GRK6, ZDHHC18, PPP1R9B, BSG, TSC22D4, WDTC1, HGS, PACSIN3, DDA1, CLPTM1, TBL3, ABHD8, PEX10, MARK4, CANT1, P4HB, LMF2, BAX, RANBP3, ATP6V0C, PSMD3,
AAMP, ZNF358, RNF167, PPP2R5B, PWWP2B, STX5, INTS15, ADRM1, WDR18, SCRIB, VARS1, MLLT1, CSK, MRPL4, LEMD2, DCAF15, RANGAP1, PTPN23, RPL28, PRRC2A, PI4K2A, ZFPM1, SUMO3, UBA1, FBXL19,
TBKBP1, PYGO2, SIGMAR1, SESN2, ISY1-RAB43, LRFN4, TBC1D9B, CRTC2, INTS5, POLDIP2, TAB1, DDRGK1, RFNG, DNAJC5, CCDC124, UBTD1, NUCB1, RAD23A, ARL8A, SH3GL1, FOXK2, MED16, UBE2I, VASP, NACC1,
MED24, GMEB2, USF2, CHERP, XAB2, SHKBP1, DAZAP1, SREBF2, SEC61A1, RPS2P5, AGAP3, SLC1A5, PTGES2, SF3B4, RBM15B, MRPS34, CD151, ZNF579, CAPNS1, ABHD16B, MRPS2, PFKL, CPTP, G6PD, BCAR1,
ZNF428, TRIR, SHARPIN, SERINC2, PRKACA, GNAI2, TTLL12, ZC3H7B, PPAN, MCAT, CCDC61, SIRT6, CIC, BCL9L, AXIN1, CSNK1D, TSEN34, THOP1, DRAP1, CEP170B, LLGL1, TMEM102, SLC9A1, AP3D1, LSM14B
